Organism: Homo sapiens
Source: DGIdb

Targets (6):
- ADORA1 (adenosine A1 receptor): inhibitor; GuideToPharmacology
- ADORA2A (adenosine A2a receptor): inhibitor; GuideToPharmacology
- ADORA2B (adenosine A2b receptor): inhibitor; GuideToPharmacology
- ADORA3 (adenosine A3 receptor): inhibitor; GuideToPharmacology
- CYP3A4 (cytochrome P450 family 3 subfamily A member 4): DTC
- DRD1 (dopamine receptor D1): DTC

Compound: MRS1523
